GOBP_REGULATION_OF_INSULIN_RECEPTOR_SIGNALING_PATHWAY
Mus musculus, MSigDB 2026.2.Mm, GO biological process

regulation of insulin receptor signaling pathway

Exact source: GO:0046626

Members (102):
Grb14 Ctsd Gsk3a C1qtnf12 Mzb1 Lmbrd1 Ptprf Sik2 Pip4k2b Prkcz Opa1 Sorbs1 Ptpn11 Pip4k2a Pip4k2c Ptprj Sorl1 Serpina12 Prkca Pak1 Atp6v1d Igf2 Ncoa5 Atp6v0a2 Gkap1
Erfe Atp6v0c Prkaa1 Ahsg Atp6v0e Fbxw8 Socs1 Lonp1 Rbm4 Zbtb7b Osbpl8 Snx5 Nr1h4 Atp6v1f Prkcb Irs1 Ankrd26 Inpp5k Mapkap1 Tsc2 Gpr21 Ptpn2 Agt Nck1 Atp6v1c1
Ptpre Cul7 Nucb2 Ide Ptpn1 Rela Trib3 Rps6kb2 Socs3 Nucks1 Sirt1 Ins1 Prkcd Ucn2 Atp6v0b Prkcq Fut7 Blvrb Enpp1 Rbx1 Rarres2 Il1b Mstn Pid1 Ncl
Mir494 Atp6v1g1 Lep Vwa2 Grb10 Adipor1 Sesn3 Mtor Marcks Tns2 Atp6v1h Atp6v0d1 Trim72 Slc27a4 Atp6v1a Rps6kb1 Mir143 Src Ffar3 Gsk3b Tnf Inppl1 Ins2 Ogt Zfp592
Kank1 Mfn2
